Phenotype: muscle cell of abdominal 5 lateral transverse muscle 1
Species: Drosophila melanogaster
Database: FlyBase phenotype annotations (phenotypic class, or the anatomical structure affected)
Description: Any muscle cell (FBbt:00005074) that is part of some abdominal 5 lateral transverse muscle 1 (FBbt:00058663).
Identifier: FBbt:00000856
Synonyms: A5 LT1 cell
Parent terms: is a muscle cell of A1-7 lateral transverse muscle 1; is a abdominal 5 lateral transverse muscle cell; part of abdominal 5 lateral transverse muscle 1

Genes whose perturbation gives this phenotype (4):
- ap (apterous): ap<hs.PB> PMID:1524829; ap<P44> PMID:1524829
- Dr (Drop): Dr<Δ68> PMID:9486795
- drl (derailed): drl<R343> PMID:8787750; drl<R300> PMID:8787750
- insc (inscuteable): insc<P8> PMID:7615665
